# tolerance induction

Organism: Sus scrofa
Source: Gene Ontology annotations
Aspect: biological process
Evidence codes: IEA electronic annotation

A process that directly activates any of the steps required for tolerance, a physiologic state in which the immune system does not react destructively against the components of an organism that harbors it or against antigens that are introduced to it.

Genes annotated directly (1):
- AIRE (autoimmune regulator): involved in, IEA

Further genes annotated to more specific terms (6):
ACOD1, FOXJ1, HAVCR2, ICOS, TNFAIP3, ZBTB46

Identifier: GO:0002507
Parent terms: is a immune system process; part of immune system development
Child terms with annotated genes: tolerance induction dependent upon immune response (2); central tolerance induction (2); tolerance induction to self antigen (1); T cell tolerance induction (2); natural killer cell tolerance induction (1); tolerance induction to lipopolysaccharide (2)
